Organism: Xenopus laevis
Source: Gene Ontology annotations
Aspect: molecular function
Evidence codes: IEA electronic annotation

Genes annotated directly (1):
- etfdh.L: enables, IEA

GO term: electron-transferring-flavoprotein dehydrogenase activity
Catalysis of the reaction: a ubiquinone + reduced [electron-transfer flavoprotein] = a ubiquinol + H+ + oxidized [electron-transfer flavoprotein].
Identifier: GO:0004174
Parent terms: is a electron transfer activity; is a oxidoreductase activity, acting on the CH-NH group of donors, quinone or similar compound as acceptor
